# hereditary angioedema 3

Organism: Xenopus laevis
Source: Alliance of Genome Resources disease annotations
Evidence codes: IEA electronic annotation

A hereditary angioedema that is characterized clinically by recurrent skin swelling, abdominal pain attacks, and potentially life-threatening upper airway obstruction and that has material basis in heterozygous mutation in the gene encoding coagulation factor XII (F12) on chromosome 5q35.3.

Associated genes (1):
- f12.L (coagulation factor 12 (Hageman factor) L homeolog): implicated via orthology, IEA based on F12 (Hsa)

Identifier: DOID:0080940
Synonyms: estrogen related HAE; estrogen sensitive HAE; Estrogen Sensitive Hereditary Angioedema; HAE3; HAE III; HAE with normal C1 inhibitor concentration and function
Parent terms: is a hereditary angioedema
